Organism: Homo sapiens
Source: miEAA, NPInter mature

microRNAs (37):
hsa-miR-106a-3p, hsa-miR-106b-3p, hsa-miR-124-3p, hsa-miR-130a-3p, hsa-miR-130b-3p, hsa-miR-144-3p, hsa-miR-17-3p, hsa-miR-1911-3p, hsa-miR-193b-3p, hsa-miR-20a-3p, hsa-miR-20b-3p, hsa-miR-3124-5p, hsa-miR-330-3p, hsa-miR-340-3p, hsa-miR-345-5p, hsa-miR-370-3p, hsa-miR-373-3p, hsa-miR-374a-3p, hsa-miR-374b-3p, hsa-miR-4300, hsa-miR-519a-3p, hsa-miR-519b-3p, hsa-miR-519c-3p, hsa-miR-519d-3p, hsa-miR-526b-3p,
hsa-miR-542-3p, hsa-miR-548t-5p, hsa-miR-548v, hsa-miR-610, hsa-miR-612, hsa-miR-615-3p, hsa-miR-766-3p, hsa-miR-889-3p, hsa-miR-9-3p, hsa-miR-920, hsa-miR-92a-1-5p, hsa-miR-93-3p

microRNA set: BICD2
